nuclear exosome (RNase complex)
Saccharomyces cerevisiae S288C, Gene Ontology annotations

A ribonuclease complex that has 3-prime to 5-prime processive and distributive hydrolytic exoribonuclease activity and endoribonuclease activity, producing 5-prime-phosphomonoesters. Participates in a multitude of cellular RNA processing and degradation events preventing nuclear export and/or translation of aberrant RNAs. Restricted to processing linear and circular single-stranded RNAs (ssRNA) only. RNAs with complex secondary structures may have to be unwound or pre-processed by co-factors prior to entering the complex, esp if the 3-prime end is structured.

Identifier: GO:0000176
Synonyms: eukaryotic exosome multienzyme ribonuclease complex; nuclear exosome (ribonuclease complex); nuclear exosome multienzyme ribonuclease complex
Parent terms: is a exosome (RNase complex); is a nuclear protein-containing complex; part of nuclear lumen
Aspect: cellular component
Evidence codes: IBA biological aspect of ancestor; IDA direct assay; IEA electronic annotation; IMP mutant phenotype

Genes annotated directly (12):
- RRP4 (exosome non-catalytic core subunit RRP4): part of, IDA PMID:10465791; IDA PMID:19046973; IBA; IEA
- RRP45 (exosome non-catalytic core subunit RRP45): part of, IDA PMID:10465791; IDA PMID:19046973; IBA; IEA
- CSL4 (exosome non-catalytic core subunit CSL4): part of, IDA PMID:10465791; IDA PMID:19046973; IBA
- RRP43 (exosome non-catalytic core subunit RRP43): part of, IDA PMID:10465791; IDA PMID:19046973; IBA; IEA
- MTR3 (exosome non-catalytic core subunit MTR3): part of, IDA PMID:10465791; IDA PMID:19046973; IBA; IEA
- RRP6 (exosome nuclease subunit RRP6): part of, IDA PMID:10465791; IDA PMID:19046973; IEA; IBA
- SKI6 (exosome non-catalytic core subunit SKI6): part of, IDA PMID:10465791; IDA PMID:19046973; IBA; IEA
- NOP53 (Nop53p): part of, IMP PMID:31662437
- RRP42 (exosome non-catalytic core subunit RRP42): part of, IDA PMID:10465791; IDA PMID:19046973; IBA; IEA
- RRP40 (exosome non-catalytic core subunit RRP40): part of, IDA PMID:10465791; IDA PMID:19046973; IBA
- RRP46 (exosome non-catalytic core subunit RRP46): part of, IDA PMID:10465791; IDA PMID:19046973; IBA; IEA
- DIS3 (exosome catalytic subunit DIS3): part of, IDA PMID:10465791; IDA PMID:19046973; IBA; IEA
